Organism: Homo sapiens
Source: Probes & Drugs

Targets (5):
- FTL (ferritin light chain): biochemical pActivity 5.45
- HPGD (15-hydroxyprostaglandin dehydrogenase): biochemical pActivity 5.05
- MAPT (microtubule associated protein tau): biochemical pActivity 4.85
- NPSR1 (neuropeptide S receptor 1): biochemical pActivity 4.7
- TSHR (thyroid stimulating hormone receptor): biochemical pActivity 4.6

Compound: WAY-627454
